Organism: Danio rerio
Source: Alliance of Genome Resources disease annotations
Evidence codes: IEA electronic annotation

Associated genes (1):
- ndufaf8 (NADH:ubiquinone oxidoreductase complex assembly factor 8): implicated via orthology, IEA based on NDUFAF8 (Hsa)

Disease: nuclear type mitochondrial complex I deficiency 34
A nuclear type mitochondrial complex I deficiency that has material basis in homozygous or compound heterozygous mutation in the NDUFAF8 gene on chromosome 17q25.3.
Identifier: DOID:0112091
Synonyms: MC1DN34
Parent terms: is a autosomal recessive disease; is a nuclear type mitochondrial complex I deficiency
